microRNA set: NONHSAG050900
Species: Homo sapiens
Database: miEAA, NPInter precursor

microRNAs (2):
hsa-mir-107, hsa-mir-6838
